Organism: Schizosaccharomyces pombe
Source: PomBase single-locus phenotype annotations

Genes whose perturbation gives this phenotype (1):
- cdc42 (Rho family GTPase Cdc42): cdc42-mCherrySW-3ritC (fusion_or_chimera, Not assayed or wild type, microscopy) PMID:39333500; cdc42-mCherrySW-2ritC (fusion_or_chimera, Not assayed or wild type, microscopy) PMID:39333500; cdc42-mCherrySW-ritC (fusion_or_chimera, Not assayed or wild type, microscopy) PMID:39333500

Phenotype: decreased rate of protein exchange at plasma membrane
A cellular process phenotype observed in the vegetative growth phase of the life cycle in which the rate, or speed, of protein exchange between the plasma membrane and the cytosol is decreased.
Identifier: FYPO:0008299
Parent terms: is a abnormal protein localization to plasma membrane at cell division site during vegetative growth
